Organism: Schizosaccharomyces pombe
Source: PomBase single-locus phenotype annotations

Genes whose perturbation gives this phenotype (15):
- ago1 (argonaute): ago1-D580A (amino_acid_mutation, Not assayed or wild type, Chromatin immunoprecipitation experiment) PMID:16931764; ago1delta (deletion, Chromatin immunoprecipitation experiment) PMID:30652128
- cdc20 (DNA polymerase epsilon catalytic subunit Cdc20): cdc20-P7 (unknown, Not assayed or wild type, Western blot assay) PMID:23267073
- chp2 (heterochromatin (HP1) family chromodomain protein Chp2): chp2delta (deletion, Chromatin immunoprecipitation experiment) PMID:19111658
- clr1 (SHREC complex intermodule linker subunit Clr1): clr1delta (deletion, Chromatin immunoprecipitation experiment) PMID:19111658
- clr3 (class 2 histone deacetylase Clr3): clr3delta (deletion, Chromatin immunoprecipitation experiment) PMID:19111658; clr3delta (deletion, Chromatin immunoprecipitation experiment) PMID:18345014; clr3delta (deletion, Chromatin immunoprecipitation experiment) PMID:20211136
- clr4 (histone lysine H3-K9 methyltransferase (Suv39) Clr4): clr4delta (deletion, Chromatin immunoprecipitation experiment) PMID:31269446; clr4delta (deletion, Chromatin immunoprecipitation experiment) PMID:20299449; clr4delta (deletion, Chromatin immunoprecipitation experiment) PMID:30652128
- cul4 (CLRC complex subunit, cullin 4): cul4-1 (fusion_or_chimera, Not assayed or wild type, Chromatin immunoprecipitation experiment) PMID:18345014
- epe1 (Jmjc domain-containing protein Epe1): epe1+ (wild_type, Overexpression, Chromatin immunoprecipitation experiment) PMID:36617881
- hht1 (histone H3 h3.1): hht1-K14R (amino_acid_mutation, Not assayed or wild type, Chromatin immunoprecipitation experiment) PMID:31468675; hht1-K14A (amino_acid_mutation, Not assayed or wild type, Chromatin immunoprecipitation experiment) PMID:31468675; hht1-K9A (amino_acid_mutation, Not assayed or wild type, Chromatin immunoprecipitation experiment) PMID:31468675
- hht2 (histone H3 h3.2): hht2-K4R (amino_acid_mutation, Not assayed or wild type, Chromatin immunoprecipitation experiment) PMID:20299449
- hht3 (histone H3 h3.3): hht3-K9M (amino_acid_mutation, Not assayed or wild type, Chromatin immunoprecipitation experiment) PMID:34010645; hht3-K9M (amino_acid_mutation, Not assayed or wild type, Chromatin immunoprecipitation experiment) PMID:27648579
- mit1 (SHREC complex ATP-dependent chromatin remodeller Mit1): mit1delta (deletion, Chromatin immunoprecipitation experiment) PMID:19111658
- msc1 (Swr1 complex histone demethylase subunit Msc1): msc1delta (deletion, reporter gene assay) PMID:19164572
- rhp6 (ubiquitin-conjugating enzyme E2 2): rhp6+ (wild_type, Overexpression, reporter gene assay) PMID:17363370
- set1 (histone H3-K4 methyltransferase Set1): set1delta (deletion, Chromatin immunoprecipitation experiment) PMID:20299449

Phenotype: increased protein localization to heterochromatin at centromere outer repeat region
A cell phenotype observed in the vegetative growth phase of the life cycle in which the localization of a protein to heterochromatin at centromere outer repeat regions of a chromosome is decreased.
Identifier: FYPO:0004237
Synonyms: increased protein localisation to heterochromatin at centromere otr; increased protein localisation to heterochromatin at centromere outer repeat; increased protein localiszation to heterochromatin at centromeric outer repeat; increased protein localization to heterochromatin at centromere outer repeat during vegetative growth
Parent terms: is a abnormal protein localization to heterochromatin during vegetative growth; is a increased protein localization to centromere outer repeat; is a increased protein localization to pericentric heterochromatin during vegetative growth
